Relations of Homo sapiens SEPTIN7 in curated interaction databases, through Pathway Commons

SEPTIN7 interacts with AAGAB (IntAct) [PMID 28877994]; AAK1 (IntAct) [PMID 28877994]; AASDHPPT (IntAct) [PMID 28877994]; ABLIM1 (IntAct) [PMID 28877994]; ACAA1 (IntAct) [PMID 28877994]; ACAP3 (BioGRID) [PMID 33961781]; ACAT1 (IntAct) [PMID 28877994]; ACIN1 (BioGRID) [PMID 22939629]; ACLY (IntAct) [PMID 28877994]; ACTC1 (IntAct/BioGRID) [PMID 28877994, 30890647]; ACTG1 (IntAct) [PMID 28877994]; ACTL8 (IntAct) [PMID 28877994]; ACTN1 (IntAct) [PMID 28877994]; ACTN4 (IntAct) [PMID 28877994]; ACTR1A (IntAct) [PMID 28877994]; ACTR2 (IntAct) [PMID 28877994]; ACTR3 (IntAct) [PMID 28877994]; ADA (IntAct) [PMID 28877994]; ADD1 (IntAct) [PMID 28877994]; ADD3 (IntAct) [PMID 28877994]; ADRM1 (IntAct) [PMID 28877994]; AGO2 (IntAct) [PMID 28877994]; AHCY (IntAct) [PMID 28877994]; AHNAK (IntAct) [PMID 28877994]; AHSA1 (IntAct) [PMID 28877994].
SEPTIN7 interacts with AIMP1 (IntAct) [PMID 28877994]; AIMP2 (IntAct/BioGRID) [PMID 28877994, 35831314]; ALDOA (IntAct) [PMID 28877994]; ALPG (IntAct) [PMID 28877994]; ALPI (IntAct) [PMID 28877994]; ANLN (IntAct/BioGRID/HPRD) [PMID 10931866, 26496610, 31586073]; ANXA2 (IntAct) [PMID 28877994]; ANXA7 (IntAct) [PMID 28877994]; AP1B1 (IntAct) [PMID 28877994]; AP1G1 (IntAct) [PMID 28877994]; AP1M1 (IntAct) [PMID 28877994]; AP1M2 (IntAct) [PMID 28877994]; AP2A1 (IntAct) [PMID 28877994]; AP2A2 (IntAct) [PMID 28877994]; AP2B1 (IntAct) [PMID 28877994]; AP2M1 (IntAct) [PMID 28877994]; AP3B1 (BioGRID) [PMID 25380047]; APOBEC3F (IntAct) [PMID 28877994]; APOE (IntAct) [PMID 28877994]; ARF6 (BioGRID) [PMID 34079125]; ARFGAP1 (IntAct) [PMID 28877994]; ARHGAP1 (BioGRID) [PMID 35831314]; ARHGAP39 (BioGRID) [PMID 32203420]; ARMC12 (BioGRID) [PMID 30026490]; ARPC1A (IntAct) [PMID 28877994].
SEPTIN7 interacts with ARPC1B (IntAct) [PMID 28877994]; ARPC2 (IntAct) [PMID 28877994]; ASH2L (IntAct) [PMID 28877994]; ASXL2 (BioGRID) [PMID 36180891]; ASXL3 (BioGRID) [PMID 36180891]; ATP1A1 (IntAct) [PMID 28877994]; ATP1B3 (IntAct) [PMID 28877994]; ATP6AP1 (IntAct) [PMID 28877994]; ATP6V0A1 (IntAct) [PMID 28877994]; ATP6V0D1 (IntAct) [PMID 28877994]; ATP6V1A (IntAct/BioGRID) [PMID 28877994, 35831314]; ATP6V1C1 (IntAct) [PMID 28877994]; ATXN2L (IntAct) [PMID 28877994]; AURKA (IntAct) [PMID 28877994]; AURKAIP1 (IntAct/BioGRID) [PMID 30021884]; BAG5 (IntAct) [PMID 28877994]; BAP1 (BioGRID) [PMID 35446349]; BASP1 (IntAct) [PMID 28877994]; BICD2 (BioGRID) [PMID 28718761]; BIN1 (IntAct) [PMID 28877994]; BIRC3 (BioGRID) [PMID 30948266]; BMP2K (IntAct) [PMID 28877994]; BOD1L1 (IntAct) [PMID 28877994]; BRCA1 (BioGRID) [PMID 26831064]; BRD4 (BioGRID) [PMID 31239290].
SEPTIN7 interacts with BST2 (IntAct) [PMID 28877994]; BUB3 (IntAct) [PMID 28877994]; BUD31 (BioGRID) [PMID 22939629]; BZW1 (IntAct) [PMID 28877994]; C10orf88 (IntAct) [PMID 28877994]; C11orf52 (BioGRID) [PMID 34079125]; C1QBP (IntAct) [PMID 28877994]; C1orf198 (IntAct) [PMID 28877994]; C1orf35 (IntAct) [PMID 28877994]; CADM1 (IntAct) [PMID 28877994]; CALCOCO1 (IntAct) [PMID 28877994]; CALCOCO2 (IntAct) [PMID 28877994]; CALD1 (IntAct) [PMID 28877994]; CALR (IntAct) [PMID 28877994]; CAPRIN1 (IntAct) [PMID 28877994]; CAPZA1 (IntAct) [PMID 28877994]; CAPZA2 (IntAct) [PMID 28877994]; CASK (IntAct) [PMID 28877994]; CCAR2 (IntAct) [PMID 28877994]; CCND2 (BioGRID) [PMID 27371349]; CCNF (BioGRID) [PMID 36114006]; CCNY (IntAct) [PMID 28877994]; CCT3 (IntAct) [PMID 28877994]; CCT5 (IntAct) [PMID 28877994]; CCT6A (IntAct) [PMID 28877994].
SEPTIN7 interacts with CCT8 (IntAct) [PMID 28877994]; CD2AP (IntAct) [PMID 28877994]; CD55 (IntAct) [PMID 28877994]; CDC42 (BioGRID) [PMID 31871319]; CDC42EP2 (BioGRID/HPRD) [PMID 11584266]; CDC42EP3 (BioGRID) [PMID 11584266]; CDC42EP4 (IntAct/BioGRID) [PMID 26186194, 28514442, 33961781]; CDC42EP5 (HPRD) [PMID 11584266]; CDC5L (BioGRID) [PMID 22939629]; CDCA3 (IntAct) [PMID 28877994]; CDH1 (IntAct/BioGRID) [PMID 25468996, 28877994]; CDK5 (IntAct/BioGRID) [PMID 27173435]; CDK9 (BioGRID) [PMID 26209609]; CEBPA (IntAct) [PMID 28877994]; CENPE (BioGRID) [PMID 19779646]; CFL1 (IntAct) [PMID 28877994]; CFTR (IntAct/BioGRID) [PMID 26618866, 36012204]; CGN (IntAct) [PMID 28877994]; CHMP4B (IntAct) [PMID 28877994]; CHORDC1 (IntAct/BioGRID) [PMID 27173435, 28877994]; CIAO1 (IntAct) [PMID 28877994]; CIAPIN1 (IntAct) [PMID 28877994]; CKAP4 (IntAct) [PMID 28877994]; CKB (IntAct) [PMID 28877994]; CLDND1 (IntAct) [PMID 28877994].
SEPTIN7 interacts with CLINT1 (IntAct) [PMID 28877994]; CLNS1A (IntAct) [PMID 28877994]; CLTA (IntAct) [PMID 28877994]; CLTB (IntAct) [PMID 28877994]; CLTC (IntAct) [PMID 28877994]; CLU (IntAct) [PMID 28877994]; CMAS (IntAct) [PMID 28877994]; CNBP (BioGRID) [PMID 35831314]; CNN2 (IntAct) [PMID 28877994]; CNN3 (IntAct) [PMID 28877994]; CNP (IntAct) [PMID 28877994]; CNTN4 (IntAct) [PMID 28877994]; COBL (IntAct) [PMID 28877994]; COBLL1 (IntAct) [PMID 28877994]; COPB2 (BioGRID) [PMID 35271311]; COPE (BioGRID) [PMID 35271311]; COPG1 (IntAct) [PMID 28877994]; COPS3 (IntAct) [PMID 28877994]; COPS4 (IntAct) [PMID 28877994]; COPZ1 (IntAct/BioGRID) [PMID 27173435]; CORO1B (IntAct) [PMID 28877994]; CORO1C (IntAct) [PMID 28877994]; CPNE1 (IntAct) [PMID 28877994]; CPSF3 (IntAct) [PMID 28877994]; CPVL (BioGRID) [PMID 35271311].
SEPTIN7 interacts with CRACD (IntAct) [PMID 28877994]; CRKL (IntAct) [PMID 28877994]; CSNK1A1 (IntAct) [PMID 28877994]; CSNK1D (IntAct) [PMID 28877994]; CSNK1G3 (IntAct) [PMID 28877994]; CSNK2A1 (IntAct) [PMID 28877994]; CTNNA1 (IntAct) [PMID 28877994]; CTNNB1 (IntAct) [PMID 28877994]; CTNND1 (IntAct) [PMID 28877994]; CTTN (IntAct) [PMID 28877994]; CUL4B (BioGRID) [PMID 35831314]; CXADR (IntAct) [PMID 28877994]; CXXC1 (IntAct) [PMID 28877994]; DAB2 (IntAct) [PMID 28877994]; DBN1 (IntAct) [PMID 28877994]; DCAF15 (BioGRID) [PMID 31452512]; DCAF7 (IntAct) [PMID 28877994]; DCP1A (IntAct) [PMID 28877994]; DCP1B (IntAct) [PMID 28877994]; DCUN1D3 (IntAct) [PMID 28877994]; DDX1 (IntAct) [PMID 28877994]; DDX17 (IntAct) [PMID 28877994]; DDX20 (IntAct) [PMID 28877994]; DDX21 (IntAct) [PMID 28877994]; DDX3X (IntAct) [PMID 28877994].
SEPTIN7 interacts with DDX41 (IntAct) [PMID 28877994]; DDX42 (IntAct) [PMID 28877994]; DDX5 (IntAct) [PMID 28877994]; DDX6 (IntAct) [PMID 28877994]; DENND1A (IntAct) [PMID 28877994]; DHCR7 (IntAct) [PMID 28877994]; DHPS (IntAct) [PMID 28877994]; DHX15 (IntAct) [PMID 28877994]; DHX36 (BioGRID) [PMID 22939629]; DICER1 (IntAct) [PMID 28877994]; DIRAS3 (BioGRID) [PMID 34079125]; DIS3 (IntAct/BioGRID) [PMID 27173435]; DISC1 (IntAct) [PMID 31413325]; DLD (IntAct/BioGRID) [PMID 29128334]; DLG1 (IntAct) [PMID 28877994]; DLST (IntAct) [PMID 28877994]; DNAJA1 (IntAct) [PMID 28877994]; DNAJA2 (IntAct) [PMID 28877994]; DNAJA3 (IntAct) [PMID 28877994]; DNAJB1 (IntAct) [PMID 28877994]; DNAJB11 (IntAct) [PMID 28877994]; DNAJB12 (IntAct) [PMID 28877994]; DNAJB2 (IntAct) [PMID 28877994]; DNAJC3 (BioGRID) [PMID 35831314]; DNMBP (IntAct) [PMID 28877994].
SEPTIN7 interacts with DOCK8 (IntAct/BioGRID) [PMID 32203420]; DPP4 (IntAct) [PMID 28877994]; DRG1 (IntAct/BioGRID) [PMID 27173435, 28877994]; DSG2 (IntAct) [PMID 28877994]; DSP (IntAct) [PMID 28877994]; DYNC1I1 (BioGRID) [PMID 28718761]; DYNC1LI1 (BioGRID) [PMID 28718761]; E2F4 (BioGRID) [PMID 35253629]; EDC3 (IntAct) [PMID 28877994]; EDC4 (IntAct) [PMID 28877994]; EEF1A1 (IntAct) [PMID 28877994]; EEF1D (IntAct) [PMID 28877994]; EEF1G (IntAct) [PMID 28877994]; EEF2 (IntAct) [PMID 28877994]; EHD1 (IntAct) [PMID 28877994]; EIF2S1 (IntAct) [PMID 28877994]; EIF3A (IntAct) [PMID 28877994]; EIF3B (IntAct) [PMID 28877994]; EIF3D (IntAct) [PMID 28877994]; EIF3G (IntAct) [PMID 28877994]; EIF3H (IntAct) [PMID 28877994]; EIF3I (IntAct) [PMID 28877994]; EIF3J (IntAct) [PMID 28877994]; EIF3M (IntAct) [PMID 28877994]; EIF4A1 (IntAct) [PMID 28877994].
SEPTIN7 interacts with EIF4A3 (IntAct) [PMID 28877994]; EIF4B (IntAct) [PMID 28877994]; EIF4ENIF1 (IntAct) [PMID 28877994]; ELAVL1 (IntAct/BioGRID) [PMID 19322201, 28877994]; EMD (IntAct) [PMID 28877994]; EML4 (IntAct) [PMID 28877994]; EMP2 (IntAct) [PMID 28877994]; ENAH (BioGRID) [PMID 22863883]; EPB41L1 (IntAct) [PMID 28877994]; EPB41L2 (IntAct) [PMID 28877994]; EPB41L5 (IntAct) [PMID 28877994]; EPCAM (IntAct) [PMID 28877994]; EPN1 (IntAct) [PMID 28877994]; EPN3 (IntAct) [PMID 28877994]; EPRS1 (IntAct) [PMID 28877994]; EPS15 (IntAct) [PMID 28877994]; EPS15L1 (IntAct) [PMID 28877994]; EPS8L2 (IntAct) [PMID 28877994]; EPSTI1 (IntAct) [PMID 28877994]; ERAL1 (IntAct) [PMID 28877994]; ERLIN1 (IntAct) [PMID 28877994]; ERLIN2 (IntAct) [PMID 28877994]; ERP44 (IntAct) [PMID 28877994]; ESF1 (BioGRID) [PMID 26344197]; ESR2 (BioGRID) [PMID 29509190].
SEPTIN7 interacts with EXOC3 (HPRD) [PMID 9655500]; EXOC4 (HPRD) [PMID 9655500]; EXOSC7 (IntAct) [PMID 28877994]; EXOSC8 (IntAct) [PMID 28877994]; EZR (IntAct) [PMID 28877994]; FAM221A (IntAct) [PMID 28877994]; FARP1 (IntAct) [PMID 28877994]; FASN (IntAct) [PMID 28877994]; FBXO22 (IntAct) [PMID 28877994]; FCHO2 (IntAct) [PMID 28877994]; FDFT1 (IntAct) [PMID 28877994]; FGD5 (BioGRID) [PMID 33762435]; FH (IntAct) [PMID 28877994]; FLII (IntAct) [PMID 28877994]; FLNA (IntAct/BioGRID) [PMID 28877994, 35271311]; FLOT1 (IntAct/BioGRID) [PMID 28877994, 34079125]; FLOT2 (IntAct) [PMID 28877994]; FMNL2 (IntAct) [PMID 28877994]; FMR1 (IntAct) [PMID 28877994, 31413325]; FN3K (IntAct) [PMID 28877994]; FOLR1 (IntAct) [PMID 28877994]; FUS (IntAct) [PMID 28877994]; FXR1 (IntAct) [PMID 28877994]; G3BP1 (IntAct) [PMID 28877994]; G3BP2 (IntAct) [PMID 28877994].
SEPTIN7 interacts with GAK (IntAct) [PMID 28877994]; GANAB (IntAct) [PMID 28877994]; GAPDH (IntAct) [PMID 28877994]; GBF1 (BioGRID) [PMID 31519766]; GDI2 (IntAct) [PMID 28877994]; GEMIN2 (IntAct) [PMID 28877994]; GEMIN4 (IntAct) [PMID 28877994]; GEMIN5 (IntAct) [PMID 28877994]; GEMIN8 (IntAct) [PMID 28877994]; GGH (IntAct) [PMID 28877994]; GIPC1 (IntAct) [PMID 28877994]; GJA1 (IntAct/BioGRID) [PMID 28877994, 34079125]; GLDC (IntAct) [PMID 28877994]; GLG1 (IntAct) [PMID 28877994]; GLRX3 (IntAct) [PMID 28877994]; GNA11 (IntAct) [PMID 28877994]; GNA13 (IntAct) [PMID 28877994]; GNAI2 (IntAct) [PMID 28877994]; GNAI3 (IntAct) [PMID 28877994]; GNAQ (IntAct) [PMID 28877994]; GNAS (IntAct) [PMID 28877994]; GNB1 (IntAct) [PMID 28877994]; GNB2 (IntAct) [PMID 28877994]; GNPDA1 (IntAct) [PMID 28877994]; GORASP2 (IntAct/BioGRID) [PMID 27173435].
SEPTIN7 interacts with GPC1 (IntAct) [PMID 28877994]; GPC3 (IntAct) [PMID 28877994]; GPRC5A (IntAct) [PMID 28877994]; GPRC5C (IntAct) [PMID 28877994]; GRIK1 (IntAct) [PMID 35914814]; GSN (IntAct) [PMID 28877994]; GTF2I (IntAct) [PMID 28877994]; GTF3C1 (BioGRID) [PMID 22939629]; GULP1 (IntAct) [PMID 28877994]; H1-2 (IntAct) [PMID 28877994]; H1-5 (IntAct) [PMID 28877994]; H2BC3 (BioGRID) [PMID 27248496]; H4C1 (BioGRID) [PMID 27248496]; H4C11 (BioGRID) [PMID 27248496]; H4C12 (BioGRID) [PMID 27248496]; H4C13 (BioGRID) [PMID 27248496]; H4C14 (BioGRID) [PMID 27248496]; H4C15 (BioGRID) [PMID 27248496]; H4C16 (BioGRID) [PMID 27248496]; H4C2 (BioGRID) [PMID 27248496]; H4C3 (BioGRID) [PMID 27248496]; H4C4 (BioGRID) [PMID 27248496]; H4C5 (BioGRID) [PMID 27248496]; H4C6 (BioGRID) [PMID 27248496]; H4C8 (BioGRID) [PMID 27248496].
SEPTIN7 interacts with H4C9 (BioGRID) [PMID 27248496]; HADHA (IntAct) [PMID 28877994]; HADHB (IntAct) [PMID 28877994]; HCFC1 (IntAct) [PMID 28877994]; HDAC6 (IntAct/BioGRID) [PMID 24113571]; HDLBP (IntAct) [PMID 28877994]; HELZ (IntAct) [PMID 28877994]; HEXA (BioGRID) [PMID 35831314]; HIP1 (IntAct) [PMID 28877994]; HLA-A (IntAct) [PMID 28877994]; HMGCS1 (BioGRID) [PMID 35831314]; HNF4A (BIND) [PMID 14988562]; HNRNPA0 (IntAct) [PMID 28877994]; HNRNPA1 (IntAct) [PMID 28877994]; HNRNPA2B1 (IntAct) [PMID 28877994]; HNRNPA3 (IntAct) [PMID 28877994]; HNRNPAB (IntAct) [PMID 28877994]; HNRNPC (IntAct/BioGRID) [PMID 22939629, 28877994]; HNRNPD (IntAct) [PMID 28877994]; HNRNPDL (IntAct) [PMID 28877994]; HNRNPF (IntAct) [PMID 28877994]; HNRNPH1 (BioGRID) [PMID 26760575]; HNRNPH3 (IntAct) [PMID 28877994]; HNRNPK (IntAct) [PMID 28877994]; HNRNPL (IntAct) [PMID 28877994].
SEPTIN7 interacts with HNRNPM (IntAct) [PMID 28877994]; HNRNPR (BioGRID) [PMID 35831314]; HNRNPU (BioGRID) [PMID 22939629]; HRAS (BioGRID) [PMID 30442766]; HSD17B4 (IntAct) [PMID 28877994]; HSDL2 (IntAct) [PMID 28877994]; HSP90AA1 (IntAct) [PMID 28877994]; HSP90AB1 (IntAct) [PMID 28877994]; HSP90B1 (IntAct) [PMID 28877994]; HSPA1A (IntAct) [PMID 28877994]; HSPA1B (IntAct) [PMID 28877994]; HSPA5 (IntAct/BioGRID) [PMID 26496610, 28877994]; HSPA8 (IntAct/BioGRID) [PMID 27684187, 28877994, 32687490]; HSPA9 (IntAct) [PMID 28877994]; HSPBP1 (IntAct) [PMID 28877994]; HSPD1 (IntAct) [PMID 28877994]; HSPH1 (IntAct) [PMID 28877994]; HTT (IntAct) [PMID 17500595, 32814053]; HYCC1 (IntAct) [PMID 28877994]; IARS1 (IntAct) [PMID 28877994]; IDH1 (IntAct) [PMID 28877994]; IGF2BP1 (IntAct) [PMID 28877994]; IGF2BP2 (IntAct) [PMID 28877994]; IGF2BP3 (IntAct) [PMID 28877994]; IK (BioGRID) [PMID 22939629].
SEPTIN7 interacts with ILF2 (IntAct) [PMID 28877994]; INPP5A (IntAct) [PMID 28877994]; IQGAP1 (IntAct) [PMID 28877994]; ITGA4 (BioGRID) [PMID 22623428]; ITM2B (IntAct) [PMID 28877994]; JUP (IntAct) [PMID 28877994]; KAT6A (BioGRID) [PMID 36180891]; KCNK3 (IntAct) [PMID 36012204]; KCTD3 (IntAct) [PMID 28877994]; KHDRBS1 (IntAct) [PMID 28877994]; KHSRP (IntAct) [PMID 28877994]; KIF5B (IntAct) [PMID 28877994]; KIN (IntAct) [PMID 28877994]; KMT2D (IntAct/BioGRID) [PMID 30021884]; KPNA1 (IntAct) [PMID 28877994]; KPNA3 (IntAct) [PMID 28877994]; KPNB1 (IntAct) [PMID 28877994]; KRAS (BioGRID) [PMID 30442766, 34079125]; LACTB (IntAct) [PMID 28877994]; LAD1 (IntAct) [PMID 28877994]; LAMP2 (BioGRID) [PMID 34079125]; LAMP3 (BioGRID) [PMID 34079125]; LARP1 (IntAct) [PMID 28877994]; LASP1 (IntAct) [PMID 28877994]; LCK (BioGRID) [PMID 34079125].
SEPTIN7 interacts with LDHA (IntAct) [PMID 28877994]; LDHB (IntAct) [PMID 28877994]; LGALS8 (IntAct) [PMID 28877994]; LIMA1 (IntAct) [PMID 28877994]; LIMCH1 (IntAct) [PMID 28877994]; LINC01554 (BioGRID) [PMID 30809309]; LMBR1L (BioGRID) [PMID 31073040]; LMNA (IntAct) [PMID 28877994]; LMNB1 (IntAct) [PMID 28877994]; LMO7 (IntAct) [PMID 28877994]; LRCH3 (BioGRID) [PMID 29467281]; LRPAP1 (IntAct) [PMID 28877994]; LRPPRC (IntAct) [PMID 28877994]; LRRC59 (IntAct) [PMID 28877994]; LSM11 (IntAct) [PMID 28877994]; LSM14A (IntAct) [PMID 28877994]; LUZP1 (IntAct) [PMID 28877994]; LYN (BioGRID) [PMID 34079125]; MALSU1 (IntAct) [PMID 28877994]; MAP1LC3B (BioGRID) [PMID 33545068]; MAP3K9 (IntAct/BioGRID) [PMID 30021884]; MAP4 (IntAct) [PMID 28877994]; MAP7D2 (IntAct) [PMID 28877994]; MAPK1 (IntAct) [PMID 28877994]; MAPK14 (IntAct) [PMID 28877994].
SEPTIN7 interacts with MAPT (IntAct) [PMID 26402096, 35063084]; MARCKS (IntAct/BioGRID) [PMID 28877994, 34079125]; MARCKSL1 (IntAct) [PMID 28877994]; MATR3 (IntAct) [PMID 28877994]; MCM3 (IntAct) [PMID 28877994]; MCM5 (IntAct) [PMID 28877994]; MDH1 (IntAct) [PMID 28877994]; MDH2 (IntAct) [PMID 28877994]; MED4 (IntAct) [PMID 28877994]; METTL14 (BioGRID) [PMID 36597993]; MFGE8 (IntAct) [PMID 28877994]; MICALL1 (IntAct) [PMID 28877994]; MISP (IntAct) [PMID 28877994]; MOB3C (BioGRID) [PMID 37536630]; MOCOS (IntAct) [PMID 28877994]; MOV10 (IntAct) [PMID 28877994]; MPRIP (IntAct) [PMID 28877994]; MRPL12 (IntAct/BioGRID) [PMID 28514442, 33961781]; MSI2 (IntAct) [PMID 28877994]; MTCH2 (BioGRID) [PMID 27684187]; MTUS1 (IntAct) [PMID 28877994]; MTUS2 (IntAct) [PMID 28877994]; MVP (IntAct) [PMID 28877994]; MYC (BioGRID) [PMID 35013218]; MYH10 (BioGRID) [PMID 22939629].
SEPTIN7 interacts with MYH9 (IntAct/BioGRID) [PMID 22939629, 28877994]; MYL12B (IntAct) [PMID 28877994]; MYL6 (IntAct) [PMID 28877994]; MYO18A (IntAct) [PMID 28877994]; MYO1B (IntAct) [PMID 28877994]; MYO1C (BioGRID) [PMID 22939629]; MYO1D (IntAct) [PMID 28877994]; MYO6 (IntAct) [PMID 28877994]; MYOF (IntAct) [PMID 28877994]; NAB2 (BioGRID) [PMID 35831314]; NACA (IntAct) [PMID 28877994]; NAGK (IntAct) [PMID 28877994]; NAP1L1 (IntAct) [PMID 28877994]; NAPA (IntAct) [PMID 28877994]; NAPG (IntAct) [PMID 28877994]; NCBP1 (IntAct) [PMID 28877994]; NCL (IntAct) [PMID 28877994]; NCSTN (BioGRID) [PMID 22939629]; NDE1 (IntAct) [PMID 28877994]; NDUFS2 (IntAct) [PMID 28877994]; NECAP1 (IntAct) [PMID 28877994]; NHERF2 (IntAct) [PMID 28877994]; NMT1 (BioGRID) [PMID 35831314]; NPM1 (IntAct) [PMID 28877994]; NPM3 (HPRD) [PMID 12388755, 15485874].
SEPTIN7 interacts with NRAS (BioGRID) [PMID 30442766]; NSF (IntAct) [PMID 28877994]; NUDC (IntAct) [PMID 28877994]; NUFIP2 (IntAct) [PMID 28877994]; NUMB (IntAct) [PMID 28877994]; NUPR1 (BioGRID) [PMID 32780723]; NWD1 (IntAct) [PMID 28877994]; OAS1 (IntAct) [PMID 28877994]; OAT (IntAct) [PMID 28877994]; OCLN (IntAct/BioGRID) [PMID 28877994, 34079125]; OCRL (IntAct) [PMID 28877994]; OGT (IntAct/BioGRID) [PMID 28877994, 32994395]; OLA1 (IntAct) [PMID 28877994]; OSBPL8 (IntAct) [PMID 28877994]; OTUB1 (IntAct) [PMID 26752685]; P4HB (IntAct) [PMID 28877994]; PA2G4 (IntAct) [PMID 28877994]; PABPC1 (IntAct) [PMID 28877994]; PACSIN2 (IntAct) [PMID 28877994]; PAICS (IntAct) [PMID 28877994]; PALM (IntAct) [PMID 28877994]; PALM2AKAP2 (IntAct) [PMID 28877994]; PALM3 (IntAct) [PMID 28877994]; PALS1 (IntAct) [PMID 28877994]; PARD3 (BioGRID) [PMID 34079125].
SEPTIN7 interacts with PATL1 (IntAct) [PMID 28877994]; PAWR (IntAct) [PMID 28877994]; PBXIP1 (IntAct) [PMID 28877994]; PCBP1 (IntAct) [PMID 28877994]; PCBP2 (IntAct) [PMID 28877994]; PCNA (IntAct) [PMID 28877994]; PCNT (IntAct) [PMID 35914814]; PCYT1A (IntAct) [PMID 28877994]; PDHA1 (IntAct) [PMID 28877994]; PDLIM1 (IntAct) [PMID 28877994]; PDLIM2 (IntAct) [PMID 28877994]; PER2 (BioGRID) [PMID 35122331]; PGD (IntAct) [PMID 28877994]; PGK1 (IntAct) [PMID 28877994]; PGR (IntAct) [PMID 33846359]; PHB2 (IntAct) [PMID 28877994]; PHGDH (IntAct) [PMID 28877994]; PICALM (IntAct) [PMID 28877994]; PIK3C2A (IntAct) [PMID 28877994]; PKHD1 (BioGRID) [PMID 34079125]; PLBD1 (IntAct) [PMID 28877994]; PLEKHA4 (BioGRID) [PMID 31091453]; PLEKHA7 (IntAct) [PMID 28877994]; PLEKHG3 (IntAct) [PMID 28877994]; PLEKHG4 (IntAct/BioGRID) [PMID 32203420].
SEPTIN7 interacts with PLIN3 (IntAct) [PMID 28877994]; PLS1 (IntAct) [PMID 28877994]; PLS3 (IntAct) [PMID 28877994]; PNN (IntAct) [PMID 28877994]; POLDIP2 (IntAct) [PMID 28877994]; PON2 (IntAct) [PMID 28877994]; POTEE (IntAct) [PMID 28877994]; PPA1 (IntAct) [PMID 28877994]; PPL (IntAct) [PMID 28877994]; PPME1 (IntAct) [PMID 28877994]; PPP1CA (IntAct) [PMID 28877994]; PPP1CB (IntAct) [PMID 28877994]; PPP1R12A (IntAct) [PMID 28877994]; PPP1R9B (IntAct) [PMID 28877994]; PPP2CB (IntAct) [PMID 28877994]; PPP2R1A (IntAct) [PMID 28877994]; PPT1 (BioGRID) [PMID 26217791]; PRCC (IntAct/BioGRID) [PMID 27173435]; PRKACA (IntAct) [PMID 28877994]; PRKAG1 (IntAct) [PMID 28877994]; PRKN (BioGRID) [PMID 35256949, 35509820]; PRMT1 (IntAct) [PMID 28877994]; PRMT5 (IntAct) [PMID 28877994]; PROCR (IntAct) [PMID 28877994]; PRPF3 (BioGRID) [PMID 22939629].
SEPTIN7 interacts with PRPF8 (BioGRID) [PMID 22939629]; PRPSAP2 (IntAct) [PMID 28877994]; PRSS8 (IntAct) [PMID 28877994]; PSMC5 (IntAct) [PMID 28877994]; PSMC6 (IntAct) [PMID 28877994]; PSMD11 (IntAct) [PMID 28877994]; PSMD13 (IntAct) [PMID 28877994]; PSMD6 (IntAct) [PMID 28877994]; PSMD7 (IntAct) [PMID 28877994]; PTBP1 (IntAct) [PMID 28877994]; PURA (IntAct) [PMID 28877994]; QARS1 (IntAct) [PMID 28877994]; QPRT (IntAct) [PMID 28877994]; RAB2A (BioGRID) [PMID 34079125]; RAB35 (BioGRID) [PMID 34079125]; RAB5C (BioGRID) [PMID 34079125]; RAE1 (IntAct) [PMID 28877994]; RAI14 (IntAct) [PMID 28877994]; RALBP1 (IntAct/BioGRID) [PMID 28877994, 31980649, 32203420]; RALY (IntAct) [PMID 28877994]; RARS1 (IntAct) [PMID 28877994]; RBBP5 (IntAct) [PMID 28877994]; RBM25 (BioGRID) [PMID 22939629]; RBM39 (BioGRID) [PMID 22939629]; RBM4 (IntAct) [PMID 28877994].
SEPTIN7 interacts with RCN1 (IntAct) [PMID 28877994]; RDX (IntAct) [PMID 28877994]; REL (IntAct/BioGRID) [PMID 25416956]; REPS1 (IntAct) [PMID 28877994]; RFC4 (IntAct) [PMID 28877994]; RHOB (BioGRID) [PMID 34079125]; RIGI (BioGRID) [PMID 32513696]; RNF8 (BioGRID) [PMID 23442799]; RNH1 (IntAct) [PMID 28877994]; RP2 (IntAct) [PMID 28877994]; RPL4 (IntAct) [PMID 28877994]; RPL5 (IntAct) [PMID 28877994]; RPL6 (IntAct) [PMID 28877994]; RPLP0 (IntAct) [PMID 28877994]; RPN1 (IntAct) [PMID 28877994]; RPRD1B (IntAct) [PMID 28877994]; RPSA (IntAct) [PMID 28877994]; RRBP1 (IntAct) [PMID 28877994]; RRP1B (IntAct) [PMID 20926688]; RSPRY1 (IntAct) [PMID 28877994]; RTF2 (IntAct) [PMID 28877994]; S100A4 (HPRD) [PMID 14531065]; SAFB (IntAct/BioGRID) [PMID 22939629, 28877994]; SAP18 (BioGRID) [PMID 22939629]; SARNP (IntAct/BioGRID) [PMID 27173435].
SEPTIN7 interacts with SCYL2 (IntAct/BioGRID) [PMID 27173435]; SDC4 (IntAct) [PMID 28877994]; SEC13 (IntAct) [PMID 28877994]; SEC23A (IntAct) [PMID 28877994]; SEC23B (IntAct) [PMID 28877994]; SEC24C (IntAct) [PMID 28877994]; SEH1L (IntAct) [PMID 28877994]; SEMA7A (IntAct) [PMID 28877994]; SEPHS1 (IntAct) [PMID 28877994]; SEPTIN1 (IntAct/BioGRID) [PMID 26186194, 28514442, 33961781]; SEPTIN10 (IntAct/BioGRID) [PMID 25416956, 26344197, 28514442, 30021884, 33961781, 34079125]; SEPTIN11 (IntAct/BioGRID/HPRD) [PMID 15485874, 22939629, 26344197, 27173435, 28514442, 30021884 and 3 more]; SEPTIN12 (IntAct/BioGRID) [PMID 25588830, 26186194, 28514442, 31515488, 33961781]; SEPTIN14 (IntAct/BioGRID) [PMID 17922164, 28514442, 33961781]; SEPTIN2 (IntAct/DIP/BioGRID/HPRD) [PMID 9655500, 12388755, 15485874, 17353931, 17637674, 22863883 and 8 more]; SEPTIN3 (IntAct/BioGRID) [PMID 26186194, 28514442, 33961781, 35271311]; SEPTIN4 (IntAct/BioGRID) [PMID 28514442, 33961781]; SEPTIN5 (IntAct/DIP/BioGRID/HPRD) [PMID 9655500, 18330356, 26344197, 28514442, 33961781, 35271311]; SEPTIN6 (IntAct/DIP/BioGRID/HPRD) [PMID 12388755, 17637674, 24113571, 24633326, 25588830, 26186194 and 5 more]; SEPTIN8 (IntAct/BioGRID/HPRD) [PMID 15485874, 26344197, 28514442, 30021884, 33961781, 35271311 and 1 more]; SEPTIN9 (IntAct/BioGRID) [PMID 12388755, 19145258, 22939629, 26344197, 28514442, 30975701 and 4 more]; SERPINB1 (IntAct) [PMID 28877994]; SERPINH1 (IntAct) [PMID 28877994]; SET (IntAct) [PMID 28877994]; SETD1A (IntAct) [PMID 28877994].
SEPTIN7 interacts with SF1 (IntAct) [PMID 28877994]; SFPQ (IntAct) [PMID 28877994]; SGF29 (IntAct) [PMID 28877994]; SGTA (IntAct) [PMID 28877994]; SH3GL1 (IntAct) [PMID 28877994]; SH3GLB1 (IntAct/BioGRID) [PMID 27173435]; SH3KBP1 (IntAct/BioGRID) [PMID 19531213, 28877994]; SHKBP1 (IntAct) [PMID 28877994]; SIPA1L3 (IntAct) [PMID 28877994]; SLBP (IntAct) [PMID 28877994]; SLC2A1 (IntAct) [PMID 28877994]; SLC2A3 (IntAct) [PMID 28877994]; SLC3A2 (IntAct) [PMID 28877994]; SMARCA5 (BioGRID) [PMID 22939629]; SMCHD1 (IntAct/BioGRID) [PMID 30021884]; SMN1 (IntAct) [PMID 28877994]; SMN2 (IntAct) [PMID 28877994]; SMPDL3B (IntAct) [PMID 28877994]; SMTN (IntAct) [PMID 28877994]; SNCA (BioGRID) [PMID 36634849]; SNRNP70 (IntAct) [PMID 28877994]; SNRPA1 (BioGRID) [PMID 22939629]; SNW1 (IntAct/BioGRID) [PMID 20467437, 26344197, 28877994]; SNX9 (IntAct) [PMID 28877994]; SON (BioGRID) [PMID 22939629].
SEPTIN7 interacts with SORBS1 (IntAct) [PMID 28877994]; SORBS2 (IntAct) [PMID 28877994]; SORBS3 (IntAct) [PMID 28877994]; SORD (IntAct) [PMID 28877994]; SOX2 (BioGRID) [PMID 34732716]; SPECC1 (IntAct) [PMID 28877994]; SPECC1L (IntAct) [PMID 28877994]; SPINT1 (IntAct) [PMID 28877994]; SPTAN1 (IntAct) [PMID 28877994]; SPTBN1 (IntAct) [PMID 28877994]; SQSTM1 (IntAct/BioGRID) [PMID 28877994, 33545068]; SRC (IntAct) [PMID 28877994]; SRP14 (BioGRID) [PMID 22939629]; SRRM2 (IntAct/BioGRID) [PMID 16159877, 28877994]; SRRT (IntAct) [PMID 28877994]; SRSF5 (BioGRID) [PMID 22939629]; SRSF7 (BioGRID) [PMID 22939629]; SSB (IntAct) [PMID 28877994]; SSR1 (IntAct) [PMID 28877994]; SSR3 (BioGRID) [PMID 22939629]; STAP2 (IntAct/BioGRID) [PMID 30021884]; STARD10 (IntAct) [PMID 28877994]; STIP1 (BioGRID) [PMID 33239621]; STK39 (BioGRID) [PMID 35831314]; STOML2 (IntAct) [PMID 28877994].
SEPTIN7 interacts with STON2 (IntAct) [PMID 28877994]; STRAP (IntAct) [PMID 28877994]; STUB1 (IntAct) [PMID 28877994]; STX3 (IntAct) [PMID 28877994]; STX7 (BioGRID) [PMID 34079125]; SUB1 (IntAct/BioGRID) [PMID 27173435]; SUGP1 (IntAct) [PMID 28877994]; SUGT1 (IntAct) [PMID 28877994]; SURF4 (BioGRID) [PMID 22939629]; SYNCRIP (IntAct) [PMID 28877994]; SYNJ1 (IntAct) [PMID 28877994]; SYNPO (IntAct) [PMID 28877994]; TALDO1 (IntAct) [PMID 28877994]; TARDBP (IntAct) [PMID 28877994]; TBC1D2 (IntAct) [PMID 28877994]; TBC1D4 (IntAct) [PMID 28877994]; TBL1XR1 (IntAct) [PMID 28877994]; TBL2 (IntAct) [PMID 28877994]; TCEA1 (IntAct) [PMID 28877994]; TCOF1 (IntAct) [PMID 28877994]; TENT5C (BioGRID) [PMID 32963011]; TFG (IntAct) [PMID 28877994]; TFRC (IntAct) [PMID 28877994]; TGS1 (IntAct/BioGRID) [PMID 26496610]; THG1L (IntAct) [PMID 28877994].
SEPTIN7 interacts with THOC6 (IntAct) [PMID 28877994]; TIMM50 (IntAct) [PMID 28877994]; TIPARP (BioGRID) [PMID 35439318]; TJP1 (IntAct) [PMID 28877994]; TJP2 (IntAct) [PMID 28877994]; TJP3 (IntAct) [PMID 28877994]; TLN1 (BioGRID) [PMID 35831314]; TMEM43 (IntAct) [PMID 28877994]; TMOD1 (IntAct) [PMID 28877994]; TMOD3 (IntAct) [PMID 28877994]; TMPO (IntAct) [PMID 28877994]; TNKS1BP1 (IntAct) [PMID 28877994]; TNRC6A (IntAct) [PMID 28877994]; TNRC6B (IntAct) [PMID 28877994]; TOM1 (IntAct) [PMID 28877994]; TOMM40 (IntAct) [PMID 28877994]; TOP2B (BioGRID) [PMID 22939629]; TPBG (BioGRID) [PMID 22939629]; TPM1 (IntAct) [PMID 28877994]; TRA2A (BioGRID) [PMID 22939629]; TRA2B (BioGRID) [PMID 22939629]; TRIM28 (IntAct) [PMID 28877994]; TRIM55 (BioGRID) [PMID 22939629]; TRIM67 (BioGRID) [PMID 36215168]; TRIOBP (IntAct) [PMID 28877994].
SEPTIN7 interacts with TUBA1B (IntAct) [PMID 28877994]; TUFM (IntAct) [PMID 28877994]; TWF1 (IntAct) [PMID 28877994]; TWF2 (IntAct) [PMID 28877994]; TXNDC5 (BioGRID) [PMID 35831314]; U2AF1 (BioGRID) [PMID 22939629]; U2AF2 (BioGRID) [PMID 22939629]; UACA (IntAct) [PMID 28877994]; UBB (IntAct) [PMID 28877994]; UBE2I (BioGRID) [PMID 22939629]; UBR7 (BioGRID) [PMID 29511261]; UBXN1 (IntAct) [PMID 28877994]; UNC45A (IntAct) [PMID 28877994]; USP5 (IntAct) [PMID 28877994]; USP7 (IntAct) [PMID 28877994]; UTP14A (BioGRID) [PMID 22939629]; VASN (BioGRID) [PMID 22939629]; VCAM1 (IntAct) [PMID 22623428]; VCL (IntAct) [PMID 28877994]; VCP (IntAct/BioGRID) [PMID 28877994, 35562734]; VDAC2 (BioGRID) [PMID 31536960]; VIL1 (IntAct) [PMID 28877994]; VIRMA (BioGRID) [PMID 29507755]; VPS26A (IntAct) [PMID 28877994]; VPS37B (IntAct) [PMID 28877994].
SEPTIN7 interacts with VTA1 (IntAct) [PMID 28877994]; VTN (BioGRID) [PMID 22939629]; WDR1 (IntAct) [PMID 28877994]; WDR18 (IntAct) [PMID 28877994]; WDR5 (IntAct) [PMID 28877994]; WDR77 (IntAct) [PMID 28877994]; WDR82 (IntAct) [PMID 28877994]; XPO1 (BioGRID) [PMID 26673895]; XRCC1 (IntAct) [PMID 28877994]; XRCC5 (IntAct) [PMID 28877994]; XRCC6 (IntAct/BioGRID) [PMID 28877994, 30585729]; XRN1 (IntAct) [PMID 28877994]; XRN2 (IntAct) [PMID 28877994]; YAP1 (IntAct) [PMID 28877994]; YBX1 (IntAct) [PMID 28877994]; YES1 (IntAct) [PMID 28877994]; YTHDF2 (BioGRID) [PMID 26344197]; YWHAE (IntAct) [PMID 28877994]; ZBED1 (IntAct) [PMID 28877994]; ZCCHC3 (IntAct) [PMID 28877994]; ZDHHC5 (IntAct) [PMID 31402609]; ZFPL1 (BioGRID) [PMID 34079125]; ZNF326 (BioGRID) [PMID 22939629]; ZNF598 (BioGRID) [PMID 28685749]; ZNF703 (IntAct) [PMID 28877994].
SEPTIN7 interacts with ZRANB1 (BioGRID) [PMID 35944360]; ZWILCH (BioGRID) [PMID 26344197].
SEPTIN7 is in a complex with MAPK6 (CORUM) [PMID 22508986]; MAPKAPK5 (CORUM) [PMID 22508986]; SEPTIN11 (CORUM) [PMID 15485874]; SEPTIN2 (CORUM) [PMID 15485874]; SEPTIN8 (CORUM) [PMID 15485874]; SEPTIN9 (CORUM) [PMID 15485874].